touch receptor neuron
Caenorhabditis elegans, WormBase anatomy annotations

neurons that sense body touch, have specialized microtubules in processes.

Identifier: WBbt:0005237
Parent terms: is a mechanosensory neuron
Child terms with annotated genes: AVM (411); PVM (510); ALM (838); PLM (2385)
Further genes annotated only to more specific terms: 2645

Genes expressed here (42):
- mec-8 (RRM domain-containing protein): WBPaper00062197
- avr-14 (Ig-like domain-containing protein;Neurotransmitter-gated ion-channel ligand-binding domain-containing protein): WBPaper00003954
- mec-4 (Degenerin mec-4): WBPaper00027349; WBPaper00032072; WBPaper00054879 | enriched, WBPaper00062197
- mec-17 (Alpha-tubulin N-acetyltransferase 1;N-acetyltransferase domain-containing protein): WBPaper00037771; WBPaper00041152; WBPaper00054879 | enriched, WBPaper00062197
- mca-3 (Calcium-transporting ATPase): WBPaper00046308
- mua-6 (Intermediate filament protein ifa-2): WBPaper00046518
- mec-19 (uncharacterized protein): WBPaper00048712
- C50F4.4 (COMM domain-containing protein): WBPaper00031532
- poml-1 (PON (paraoxonase) and MEC-6 Like): WBPaper00049330
- mec-5 (uncharacterized protein): WBPaper00024622
- unc-2 (Voltage-dependent calcium channel type A subunit alpha-1): WBPaper00006005
- mec-1 (BPTI/Kunitz inhibitor domain-containing protein;CRE-MEC-1 protein;Papilin): WBPaper00024622 | enriched, WBPaper00062197
- akt-1 (Serine/threonine-protein kinase akt-1): WBPaper00045249
- cgh-1 (ATP-dependent RNA helicase cgh-1): WBPaper00059203
- flp-20 (FMRF-Like Peptide): WBPaper00055102
- akt-2 (Serine/threonine-protein kinase akt-2): WBPaper00045249
- pag-3 (Zinc finger protein GFI1 homolog pag-3): WBPaper00005229
- dcap-1 (mRNA-decapping enzyme 1): WBPaper00059203
- car-1 (Protein LSM14 homolog car-1): WBPaper00059203
- bec-1 (Beclin homolog): WBPaper00029139
- pept-3 (Peptide transporter 3): WBPaper00003971
- alr-1 (Homeobox ARX homolog alr-1): WBPaper00055360
- mec-9 (Kunitz/Bovine pancreatic trypsin inhibitor domain protein): WBPaper00002379
- tsp-7 (Tetraspanin): WBPaper00025141
- let-805 (Fibronectin type-III domain-containing protein;SHOCT domain-containing protein): WBPaper00053697
- sel-12 (Presenilin sel-12): WBPaper00066723
- egl-5 (Homeobox protein egl-5): WBPaper00003426
- tig-2 (TGF-beta family profile domain-containing protein): WBPaper00025141
- mec-12 (Detyrosinated tubulin alpha-3 chain): WBPaper00003414; WBPaper00030839 | enriched, WBPaper00062197
- tba-7 (Tubulin alpha chain): WBPaper00052984
- fat-1 (Omega-3 fatty acid desaturase fat-1): WBPaper00044659
- unc-23 (BAG domain-containing protein): WBPaper00048629
- anoh-1 (Anoctamin): WBPaper00046916
- fat-4 (Delta(5) fatty acid desaturase fat-4): WBPaper00044659
- lgg-1 (Protein lgg-1): WBPaper00029139
- mec-6 (Mechanosensory abnormality protein 6): WBPaper00049330
- atat-2 (Alpha-tubulin N-acetyltransferase 2): WBPaper00037771
- mec-2 (Band 7 domain-containing protein;Mechanosensory protein 2): WBPaper00062197
- mec-15 (F-box/WD repeat-containing protein mec-15): WBPaper00035070; WBPaper00059745
- mec-3 (Mechanosensory protein 3): WBPaper00029055 | enriched, WBPaper00062197
- mup-4 (Transmembrane matrix receptor MUP-4): WBPaper00004798
- ccdc-149 (Coiled-coil domain-containing protein 149): WBPaper00025141; WBPaper00050511

Genes expressed here: WBPaper00006525 (20):
srab-14, oct-1, unc-13, klp-20, ppk-1, let-92, sra-6, ift-20, arl-13, M03E7.1, ccpp-6, bug-1, egl-2, mfsd-6, spg-20, pabp-2, rgs-9, prps-1, nssp-7, R02F2.1

Genes expressed here: enriched, WBPaper00062197 (11):
C52B9.10 elp-1 F46B6.2 K09A11.1 lin-66 mec-10 mec-18 mec-7 mtd-1 nssp-76 sre-4

Genes expressed here: WBPaper00030839 (5):
- acc-4 (Acetylcholine-gated ion channel acc-4;Ligand-Gated ion Channel)
- scrm-3 (Phospholipid scramblase)
- mig-1 (Frizzled-4)
- C01G6.4 (RING-type domain-containing protein)
- sto-4 (Stomatin-4)

Genes expressed here: WBPaper00050344 (4):
tba-1, tba-2, tbb-2, tbb-1

Genes expressed here: WBPaper00059745 (4):
hsp-90, sti-1, daf-41, pph-5
